centrosome separation
Canis lupus familiaris, Gene Ontology annotations

The process in which duplicated centrosome components move away from each other. The centriole pair within each centrosome becomes part of a separate microtubule organizing center that nucleates a radial array of microtubules called an aster. The two asters move to opposite sides of the nucleus to form the two poles of the mitotic spindle.

Identifier: GO:0051299
Parent terms: is a cell cycle process; part of centrosome cycle
Child terms with annotated genes: mitotic centrosome separation (5)
Aspect: biological process
Evidence codes: IBA biological aspect of ancestor; IEA electronic annotation

Genes annotated directly (2):
- CNTROB (centrobin, centriole duplication and spindle assembly protein): involved in, IBA; IEA
- NEK2 (NIMA related kinase 2): involved in, IEA

Further genes annotated to more specific terms (5):
A0A8I3P4P5 AURKA NDE1 NDEL1 NUP62
